Structure: T3 annulus fibrosus
Species: Mus musculus
Database: Alliance of Genome Resources curated wild-type expression
Identifier: EMAPA:19498
Parent terms: is a annulus fibrosus; part of T3 intervertebral disc
Aspect: anatomical structure

Genes expressed here (1):
- Cdh2 (cadherin 2): (TS23, RNA in situ) PMID:21267068
